Organism: Rattus norvegicus
Source: Gene Ontology annotations
Aspect: molecular function
Evidence codes: IBA biological aspect of ancestor; IDA direct assay; IEA electronic annotation; ISO sequence orthology

Genes annotated directly (1):
- Flad1 (flavin adenine dinucleotide synthetase 1): enables, IDA PMID:9211336; IEA; IBA; ISO

GO term: FMN adenylyltransferase activity
Catalysis of the reaction: ATP + FMN = diphosphate + FAD.
Identifier: GO:0003919
Synonyms: ATP:FMN adenylyltransferase activity
Parent terms: is a adenylyltransferase activity
